Phenotype: isthmus morphology defective
Species: Caenorhabditis elegans
Database: WormBase phenotype annotations
Description: Any observed morphological defects of the isthmus.
Identifier: WBPhenotype:0000491
Parent terms: is a pharyngeal morphology variant

Genes whose perturbation gives this phenotype (5):
- ascc-1 (K Homology domain-containing protein): (RNAi) WBPaper00031153
- cwn-2 (Protein Wnt-2): (allele) WBPaper00035405
- pha-2 (Homeobox protein HEX homolog pha-2): (allele) WBPaper00001709; (RNAi) WBPaper00024328
- pha-3: (allele) WBPaper00001709
- sptl-1 (Serine palmitoyltransferase 1): (RNAi) WBPaper00031153
